# rna polymerase ii core promoter proximal region sequence-specific dna binding transcription factor activity involved in positive regulation of transcription

Organism: Homo sapiens
Source: Harmonizome dataset GO Molecular Function Annotations
Set type: molecular function
Association: gene-molecular function associations from curated gene annotations
Measurement: association by literature curation

Interacting selectively and non-covalently with a sequence of DNA that is in cis with and relatively close to a core promoter for RNA polymerase II (RNAP II) in order to activate or increase the frequency, rate or extent of transcription from the RNAP II promoter. (Gene Ontology, GO_0001077)

Genes (187):
EGR2, MYOG, NR4A3, ETV1, POU4F1, NRF1, SPI1, CEBPG, FOXJ2, CRX, ZNF639, GRHL1, PTF1A, ZNF750, PLAGL2, ESRRA, TP63, HAND2, MEIS3, FOXD1, NFATC3, FLI1, TP53, TFAM, CREB3L2,
HOXA10, HMGA2, HNF1A, MEIS1, KLF15, PITX3, BTG2, EHF, PHOX2B, MESP1, GLIS3, ESR1, OTX1, PBX1, EPAS1, HIF1A, HOXC11, SIX1, PLAG1, HNF4A, PITX1, NEUROG3, MYB, CEBPZ, MEOX2,
PAX6, PAX5, NR2E1, GSX1, PPARA, SRF, MKX, ZSCAN21, FOXA1, TFAP4, SMAD2, RELA, TCF21, ONECUT2, STK16, POU1F1, ZFAT, GCM1, NEUROD1, GABPA, GATA1, TCF12, RUNX2, IRF1, NR1H2,
MITF, MYC, TXK, MYBL1, NKX2-5, DLX5, RFX4, ZNF292, CEBPE, RAX, PGR, HOXA7, HEYL, TFAP2B, CEBPA, MYBL2, SOX11, MIXL1, NEUROD6, NFKB2, YBX1, SOX12, ONECUT1, KLF4, NKX2-8,
NOBOX, NFAT5, NPAS4, SOX2, GLIS2, ATF2, SOX18, AKNA, SP1, FOXI1, ELK3, HNRNPK, SOX9, MYOCD, NFATC2, NFIB, CREB3, CEBPB, SOX4, POU2F3, ATF4, MZF1, NR1H4, DDIT3, ARID3B,
KLF5, HOXC13, CTCFL, IRF4, NFIA, AR, PLSCR1, SMAD4, MEIS2, MEF2C, MTF1, OTX2, FUBP3, ETV2, WT1, CEBPD, ETV4, TFAP2A, JUN, CDX4, NR6A1, ELK1, DLX3, HOXA5, NRL,
ETV6, POU4F2, POU2F1, PITX2, DBP, FOXC2, MEF2A, ELF3, ELF1, BARHL1, BARHL2, E2F4, CREB5, BCL11B, NR3C1, LEF1, TCF4, FOXK2, GATA3, CARF, SMAD1, CREB3L1, TP73, GATA2, MEOX1,
RBPJ, NFIC, ATOH1, EGR1, ELF4, ZIC3, TFAP2C, CREB1, POU4F3, GLI3, ONECUT3, NR5A2

Link: http://amigo.geneontology.org/amigo/term/GO:0001077
